mitochondrial tRNA processing
Homo sapiens, Gene Ontology annotations

The process in which a pre-tRNA molecule is converted to a mature tRNA, ready for addition of an aminoacyl group, in the mitochondrion.

Identifier: GO:0090646
Parent terms: is a mitochondrial RNA metabolic process; is a mitochondrial RNA processing; is a tRNA processing
Child terms with annotated genes: mitochondrial tRNA modification (14); mitochondrial tRNA 5'-end processing (3); mitochondrial tRNA 3'-end processing (4)
Aspect: biological process
Evidence codes: IDA direct assay; IMP mutant phenotype; TAS traceable author statement

Genes annotated directly (3):
- ELAC2 (elaC ribonuclease Z 2): involved in, TAS
- TRMT10C (tRNA methyltransferase 10C, mitochondrial RNase P subunit): involved in, IMP PMID:27132592
- TRMT61B (tRNA methyltransferase 61B): involved in, IDA PMID:23097428

Further genes annotated to more specific terms (15):
CDK5RAP1, GTPBP3, HSD17B10, METTL8, MTO1, OSGEPL1, PRORP, PUS1, RPUSD4, TRIT1, TRMT5, TRMU, TRNT1, TRUB2, YRDC
